Curated Gene Ontology annotations of one organism
Evidence codes: ISS sequence or structural similarity

cysteine-type deubiquitinase activity (molecular function, GO:0004843)
- L96 (Putative ubiquitin thioesterase L96): enables, ISS

Organism: Tipula iridescent virus
